# PMC8034723-pone.0248984.s003.xlsx-LUAD-highELF4 Up Genes-Hugo Symbol

Organism: Homo sapiens
Source: Enrichr library Rummagene signatures
Set type: gene sets mined from supplementary tables of open-access papers
Resource: https://rummagene.com/

Labelled up (183):
A4GNT, ACTN3, ACTRT2, ADAD2, ADAM30, ANXA8, ANXA8L1, AQP2, ARHGAP36, ATCAY, ATP4A, B3GALT5, BNC1, CACNG2, CACNG7, CCDC70, CEACAM1, CEACAM18, CEACAM3, CEACAM4, CEACAM5, CEACAM6, CEACAM7, CER1, CERS3,
CLCA4, CPB1, CRCT1, CRISP1, CRYGD, CSH1, CSH2, CSHL1, CSRP3, CT47A1, CT47A10, CT47A11, CT47A12, CT47A2, CT47A3, CT47A4, CT47A5, CT47A6, CT47A7, CT47A8, CT47A9, CT47B1, CT47C1, CYP11B1, CYP11B2,
CYP2W1, DSG3, DUOX2, ELAVL3, EPHA5, FABP1, FAM25A, FAM25C, FAM25G, FER1L6, FETUB, GALP, GH1, GH2, GKN1, GLP2R, GPR15LG, GPR26, HBE1, HES3, HSD3B1, HSD3B2, KCTD4, KPRP, KRT13,
KRT14, KRT20, KRT76, KRT77, KRT9, KRTAP4-11, KRTAP4-3, KRTAP4-5, KRTDAP, L1CAM, LCE1B, LCE1C, LCE1E, LCE1F, LHX1, LIPF, LY6G6C, LYPD2, MIA, MMP27, MUC17, MUC6, MUCL3, MYF5, MYH7,
MYL1, MYL10, MYL2, MYPN, NEU2, NKX2-6, NKX6-2, NLRP10, NMRK2, NTSR2, OLFM4, ONECUT3, OR4C6, OR4D5, OR4N5, OR51B2, OR8D4, OTOP1, PADI3, PGA3, PGA4, PGA5, POU4F2, PRSS1, PRSS2,
PRSS3, PRSS38, PRSS3P2, PSAPL1, PSG1, PSG3, PSG4, PSG6, PSG7, PSG8, PSG9, RBMY1A1, RBMY1B, RBMY1C, RBMY1D, RBMY1E, RBMY1F, RBMY1J, REG4, RHAG, RIT2, RPTN, RTP1, SACK1C, SEMG1,
SEMG2, SEZ6, SLC12A3, SLC22A6, SLC35F4, SLC6A5, SLC9A4, SMCP, SMR3B, SPAG11A, SPAG11B, SPRR1A, SPRR2A, SPRR2B, SPRR2D, SPRR2E, SPRR2F, SPRR2G, SPRR3, SPRR4, STMN4, TAAR1, TEX13B, TFF2, TMEM179,
TMPRSS11A, TNP1, UGT1A10, UGT1A7, UGT1A8, UGT1A9, UMOD, VGLL2

Study: PMC8034723
